Organism: Homo sapiens
Source: ChEA3 tissue library, colon
Content: genes co-expressed with the factor in samples of this tissue

Co-expressed genes (300):
LMNB1, SERBP1, EIF3A, MIEF1, IPO5, HNRNPF, SMC3, HNRNPK, DHX9, WDR82, SEPHS1, CNBP, SSRP1, CAPRIN1, NUP153, SMARCC1, UBFD1, NAT10, TOPBP1, HMGXB4, TGS1, USP7, CSNK2A2, NUCLEOLIN, TAF5,
DCAF1, SMC1A, TFDP1, NUP50, DDX23, ANP32A, UBTF, CBFB, SUPT16H, BAZ1B, KPNB1, CHD4, SRSF1, HTATSF1, FUBP3, PARP1, MCM3, SET, KMT5A, NAA50, KHDRBS1, EIF4G1, TXLNG, RSL1D1, DDX21,
CDC7, ATMIN, LDHB, CDC25A, ALKBH8, PTPN11, GSPT1, KDM1A, HNRNPU, RRP1B, MRM3, HNRNPA1, GTPBP4, RAD23B, YBX1, USP1, SNRNP200, RRM1, ZNF24, RBM17, ZNF202, TYW3, RPA1, XRCC5, KDM3B,
DDX46, RAN, XPO7, CNOT6, TOP2B, DNAJA2, SLTM, ARHGAP11A, DDX1, NAA15, ANP32E, NOP14, ZNF367, TCP1, ZNF317, LSM14A, IPO8, MCM4, MCM2, NUCKS1, CRKL, PGAM5, ZNF146, TAF5L, TASOR2,
HMGB2, CHAF1A, TMPO, PPP1R8, BCLAF1, MATR3, SF3B2, METAP2, CCDC43, AHCTF1, SYNCRIP, DNMT1, PAK1IP1, THRAP3, RPL6, PRPF8, WDR43, GTF3C4, CDV3, HSP90AB1, TTF1, FTSJ3, RCC2, PRPF4, LMNB2,
SNW1, NUP160, TRAP1, SRP68, CCDC117, MAK16, PNN, EXO1, ZNF664, WDR5, CENPF, UTP18, RPRD1A, TPX2, CSDE1, CUL4A, CHD8, DCK, CCT7, MAP2K4, TNPO3, TUBGCP3, PPAN-P2RY11, STARD7, DDX24,
PPP1CC, PPP2CA, SLBP, PPM1G, PDS5A, IPO7, WDR3, EFTUD2, NAP1L1, DDX42, RBM12, STK35, CCT3, ILF3, RPL5, ORC1, PRC1, YTHDF1, CDR2, MTIF2, MSH2, WAC, TAF3, WDCP, ABCB10,
MCM6, CCT8, KIF11, RACGAP1, SMG8, CUL3, NSD2, MCIDAS, LRRC39, ZBTB39, RANBP9, ESF1, KARS1, AC068134.10, HMGB1, PIP4K2B, NCAPD2, DESI2, ZC3H15, ZFP91, ELOA, PTDSS1, RP11-296E7.1, HSPA8, SAFB,
TSN, UNG, ILF2, HNRNPM, ABCE1, GINS1, POLR2B, POGK, KPNA3, ZFP1, DCLRE1A, FUBP1, XPO5, XPO1, SLC39A6, MTPN, FBXO45, CACYBP, SETDB1, THAP12, ICE1, PAX9, UBQLN1, FASTKD5, MPHOSPH10,
HSPD1, MCMBP, RNF40, ST13, TRAF3, YWHAG, MKI67, RNF6, NEMP1, PPAT, CSTF2, FAM168B, RAD21, EIF4B, AGPAT5, EIF5B, INO80, AC004383.3, POLR1B, CCT2, USP22, RPF2, RBAK, UBE2Q1, KPNA2,
XRN2, SMC2, CCT6A, NUDT5, NAP1L4, TMX2P1, HNRNPR, PRDM4, CANX, ARPP19, TCF20, OXCT1, MAML1, KHSRP, RALBP1, USP39, RUMY4, SF3B3, MCM10, RP11-155G14.5, PDCD2, CHD1L, POLE3, UHRF1, CDCA5,
RP5-935K16.2, QSOX2, LSM12P1, ATP6V1E2, PBK, NPM1, EIF3D, CCT5, RRP36, RP11-598P20.3, UBE2K, UBE2O, BUD13, NARS1, HDGF, ABCF2, SAE1, CKAP5, TATDN2, LYAR, NKRF, HNRNPDL, CDCA4, RP11-326C3.16, MZT1

Transcription factor: CTCF (CCCTC-binding factor)
